Organism: Homo sapiens
Source: Enrichr library PFOCR Pathways 2023
Set type: genes read from a pathway figure of a published paper
Resource: https://pfocr.wikipathways.org/

Genes (9):
- AIM2 (absent in melanoma 2)
- AR (androgen receptor)
- ATF6 (activating transcription factor 6)
- HDAC7 (histone deacetylase 7)
- IGF1R (insulin like growth factor 1 receptor)
- MAK (male germ cell associated kinase)
- PLP2 (proteolipid protein 2)
- SIRT1 (sirtuin 1)
- SRC (SRC proto-oncogene, non-receptor tyrosine kinase)

Gene list: PMC7642048 F1
Study: PMC7642048
